Gene set: Oligosaccharyltransferase complex
Organism: Homo sapiens
Source: Enrichr library Jensen COMPARTMENTS
Set type: proteins located in a subcellular compartment
Resource: http://compartments.jensenlab.org/

Genes (9):
- OSTC (oligosaccharyltransferase complex non-catalytic subunit)
- DDOST (dolichyl-diphosphooligosaccharide--protein glycosyltransferase non-catalytic subunit)
- RPN1 (ribophorin I)
- KRTCAP2 (keratinocyte associated protein 2)
- DAD1 (defender against cell death 1)
- TUSC3 (tumor suppressor candidate 3)
- STT3A (STT3 oligosaccharyltransferase complex catalytic subunit A)
- STT3B (STT3 oligosaccharyltransferase complex catalytic subunit B)
- RPN2 (ribophorin II)
